Chagas disease
Homo sapiens, Enrichr library Rare Diseases AutoRIF ARCHS4 Predictions

Set type: genes associated with a disease
Resource: https://amp.pharm.mssm.edu/geneshot/

Genes (200):
ABCD1, ACP5, ACSL1, ADA2, ADAM8, ADGRE2, ADORA2A, AMPD3, AOAH, AP5B1, APOBR, AQP9, ARAP1, ARHGEF2, ARRB2, BCL3, C1QA, C1QC, C3AR1, C5AR1, CAPG, CASP5, CCR1, CCR5, CCRL2,
CD14, CD163, CD274, CD4, CD40, CD53, CD68, CEBPB, CH507-9B2.1, CHMP4B, CREG1, CSF1R, CTSB, CTSD, CTSH, CTSS, CTSZ, CXCL16, CXCL3, CYBA, CYTH1, CYTH4, DHX58, DRAM1, EFHD2,
EHBP1L1, EHD1, ELF4, ELL, EMILIN2, FCER1G, FCGRT, FERMT3, FLVCR2, FMNL1, FTL, GAA, GBP2, GMIP, GNAI2, GPR132, GPR84, GPSM3, GRAMD1A, GRINA, GRN, HCK, HCLS1, HELZ2, HLA-A,
ICAM1, IER3, IFI30, IFNGR2, IL10RA, IL15RA, IL1B, IL1RN, IL27, IRAK2, IRF5, IRF7, ITGAX, LACTB, LAMP1, LAP3, LAPTM5, LCP2, LGALS9, LGMN, LILRA6, LILRB1, LILRB2, LILRB3, LILRB4,
LILRB5, LITAF, LYN, MAN2B1, MAP2K3, MAPKAPK2, METRNL, MGAT1, MMP19, MMP9, MOB3C, MSC, MX2, MYO1G, MYO9B, NCF1, NCF1C, NCF2, NFKB1, NFKB2, NFKBIE, NINJ1, NIPAL4, NOD2, NPL,
NUCB1, OASL, OGFR, OSCAR, PARP10, PARP12, PFKFB3, PIK3AP1, PIK3R5, PILRA, PIM3, PLAUR, PLEKHM2, PLEKHO1, PLEKHO2, PPP1R18, PRKCD, PSAP, PTPN1, RAB35, RAB7B, RAPGEF1, RELB, RHOG, RIN3,
RNF19B, RPS6KA1, SBNO2, SECTM1, SH3BP1, SIGLEC1, SIGLEC9, SIRPA, SLAMF1, SLAMF7, SLC15A3, SLC2A6, SLC43A2, SOCS1, SOCS3, SOD2, SPHK1, SPI1, SQOR, SRC, STAB1, STAT5A, STAT6, STK40, STX11,
STXBP2, TAP1, TCIRG1, TGFB1, THEMIS2, TICAM1, TLR2, TLR8, TMBIM1, TMEM127, TNF, TNFAIP2, TNFRSF14, TNFRSF1B, TNIP1, TOM1, TPP1, TRAF1, TRIM25, TYMP, TYROBP, UNC93B1, VASP, VAV1, ZC3H12A
